Hedgehog signaling complex (HSC)
Drosophila melanogaster, FlyBase gene groups

Identifier: FBgg0001342

Members (3):
- ci (cubitus interruptus)
- cos (costa)
- fu (fused)
